Organism: Mus musculus
Source: Alliance of Genome Resources curated wild-type expression
Aspect: anatomical structure

Genes expressed here (4):
- Rtn4r (reticulon 4 receptor): (TS21, immunohistochemistry) PMID:21817055; (TS22, immunohistochemistry) PMID:21817055
- Crtac1 (cartilage acidic protein 1): (TS21, immunohistochemistry) PMID:21817055; (TS22, immunohistochemistry) PMID:21817055
- Pcna (proliferating cell nuclear antigen): (TS28, immunohistochemistry) PMID:10891596
- Rtn4 (reticulon 4): (TS21, immunohistochemistry) PMID:21817055

Structure: lateral olfactory tract
Identifier: EMAPA:38248
Parent terms: is a olfactory tract
